# Hypergonadotropic Ovarian Failure, X-Linked

Organism: Homo sapiens
Source: DisGeNET, curated associations
Class: Disease or Syndrome

Associated genes (6):
- CYP2C19 (cytochrome P450 family 2 subfamily C member 19): score 0.30; CTD; 1 papers
- FMR1 (fragile X messenger ribonucleoprotein 1): score 0.30; CTD; 1 papers
- NR5A1 (nuclear receptor subfamily 5 group A member 1): score 0.30; CTD; 1 papers
- NFE2L2 (NFE2 like bZIP transcription factor 2): score 0.30; CTD; 1 papers
- WT1 (WT1 transcription factor): score 0.30; CTD; 1 papers
- XPNPEP2 (X-prolyl aminopeptidase 2): score 0.30; CTD; 1 papers

UMLS: C3494522
